# NCI-H1650

Organism: Homo sapiens
Source: Harmonizome dataset GDSC Cell Line Gene Expression Profiles
Set type: cell line
Association: gene-cell line associations by differential expression of gene across cell lines
Measurement: gene expression by microarray

High expression (83):
COG7 BBOX1 CHD3 PPP3R1 AP1G1 CNNM1 KCNB1 PHLPP2 UBFD1 CRABP2 SF3B3 C1GALT1 DDI2 MRTFB SLC1A6 PALB2 ENOSF1 LITAF DNAL4 TGOLN2 ARHGAP35 TAX1BP1 CAMK2G NECAB3 FER1L4
NF1 TESK2 SULT2B1 ZNF304 VPS41 SNN WWC2 DMPK DOK5 RBL2 IVL VAC14 TSC22D2 PRRG4 EPB41L1 CLEC7A BRD7 DNAAF11 CIB2 CAPNS1 SHCBP1 SLC16A7 GSPT1 SDC4 PAK4
BFAR CYP4F12 GYS1 SYT17 CDH3 SFTPD PIGO SLC2A4RG CLCA2 GOLGA2 TRAFD1 FBXO2 DHCR24 UPK3B BICRA TECR PLPPR2 PGM1 BMP5 COG4 IRX5 RALA ERGIC3 SASH1 CCR2
GSS SLC12A5 HSPA2 TCF7L1 HIBADH RYBP CPA4 GGA2

Low expression (152):
JARID2, ULK4, DES, CCNB1IP1, GP5, ATG7, NTN3, SCTR, TRDMT1, KAZALD1, POLR3C, NPPB, IKBKB, TMSB4Y, OSGEP, METTL3, GMPR2, MCF2L, FZD3, PRMT5, POU1F1, RPL30, RPS13, FBXL4, DNASE1,
ARHGEF2, REG1B, GPR15, PSMA1, PGM3, NUP50, COQ3, UGT2A1, ACE, CD320, SHBG, RCBTB1, ASF1A, RPS12, SLC7A10, UBR2, CCN4, PRKX, GPSM3, HAND2-AS1, TDP2, TSPOAP1, TRAPPC10, AMD1, SLC22A6,
MAD2L1BP, ZEB2, CLEC4A, GHRH, CCL23, CHRNB3, RAP2A, GPR173, ACACB, IPO5, MAGEA8, RWDD1, IQCC, ASCC3, MRPS31, SLC44A4, CCNC, SLC4A10, GABRB2, SRPK1, ERN2, R3HCC1, LIN7A, RASSF2, ABCC9,
KLHL12, EDDM3B, OR10J1, SCT, OR3A3, RPLP2, ITGAL, PTPRCAP, TKTL1, H2BC11, XPO4, CMKLR1, CPA1, TRHDE, ING3, MTNR1B, CCL8, RPL10, GOLGA7, MTMR9, SENP7, EFR3B, MED4, ALG5, OR10H3,
SALL1, RPS28, ALDH8A1, FCHO1, HOXA6, DELEC1, DOT1L, MEOX1, TAC3, GFRA1, CORO2B, MAPK4, TPP1, NDUFA7, IGSF1, NGDN, SCGB1D1, CDHR1, CACNA1S, TFB1M, RASSF4, ZRSR2, TRPC3, LILRB4, GPR63,
DDX52, RPA4, ZNF480, TNKS, FBXW2, PRMT3, HSD11B1, ABCC5, TRPM2, DCUN1D2, DAPK3, CAMK2A, PNLIPRP1, ZRSR2P1, GFI1B, CSN2, MICU2, UCP3, CCDC25, AP1S2, CXCR6, EIF1AY, GRP, PDGFRB, ZNF33B,
ZNRF4, BPI
